positive regulation of response to interferon-gamma
Mus musculus, miEAA, miRPathDB GO Biological process mature

microRNAs (12):
mmu-miR-135a-5p, mmu-miR-135b-5p, mmu-miR-23a-3p, mmu-miR-23b-3p, mmu-miR-34a-5p, mmu-miR-34c-5p, mmu-miR-449a-5p, mmu-miR-449b, mmu-miR-449c-5p, mmu-miR-511-5p, mmu-miR-532-5p, mmu-miR-582-5p
